# retinitis pigmentosa 70

Organism: Homo sapiens
Source: Rat Genome Database disease ontology annotations
Evidence codes: IAGP association of genotype and phenotype

A retinitis pigmentosa that has material basis in mutation in the PRPF4 gene on chromosome 9q32.

Genes annotated directly (1):
- PRPF4 (pre-mRNA splicing tri-snRNP complex factor PRPF4): IAGP from OMIM; IAGP from ClinVar PMID:17576681; IAGP from ClinVar PMID:25741868; 1 more

Identifier: DOID:0110392
Synonyms: PRPF4-related condition; RP70
Parent terms: is a autosomal dominant disease; is a retinitis pigmentosa
